Difenoconazole
Homo sapiens, DSigDB

Evidence: PubChem bioassay activity

Targets (8):
- AR (androgen receptor): Potency 13.6854 uM; AR Potency (uM) 15.3553 uM
- CYP19A1 (cytochrome P450 family 19 subfamily A member 1): Potency 30.6379 uM
- ESR1 (estrogen receptor 1): ER Potency (uM) 11.296 uM; Potency 13.6854 uM
- NFE2L2 (NFE2 like bZIP transcription factor 2): Potency 1.9331 uM; Ratio Potency (uM) 2.00875 uM; Potency 15.3553 uM
- NR1H4 (nuclear receptor subfamily 1 group H member 4): Potency 44.6684 uM
- NR3C1 (nuclear receptor subfamily 3 group C member 1): Potency 43.6412 uM
- PPARD (peroxisome proliferator activated receptor delta): Potency 48.9662 uM
- RXRA (retinoid X receptor alpha): Potency 39.8107 uM
